Prieto X-linked mental retardation syndrome
Homo sapiens, Enrichr library Rare Diseases AutoRIF ARCHS4 Predictions

Set type: genes associated with a disease
Resource: https://amp.pharm.mssm.edu/geneshot/

Genes (200):
MAN1A1, GYS2, C8B, RP4-608O15.3, SLC22A7, APOC3, SLC27A2, APOC2, SEPHS2, AMBP, FGFR4, ADH6, FGB, INHBC, GLYCTK, POM121, RBP4, CYP2D6, RAB17, PTBP1, SELENOP, ANG, CYP2A6, SAA4, SETD1A,
PRPF8, HSD17B6, F11, HPN, DPYS, ENTPD5, CRYAA, APOC4-APOC2, UROC1, F5, FABP1, GJB1, CBS, HPR, MAT1A, F12, RBP5, G6PC1, ORM2, EHHADH, AFM, AHSG, ITIH3, PAH, ALYREF,
PRODH2, ANGPTL3, BHMT2, MTND4P20, ARG1, UBE2M, CREB3L3, RNF128, APOA2, SLC5A9, SERPINA7, NR1I2, KNG1, HAO2, MAZ, ATXN2L, ABCC2, UGT2B27P, ACOT12, TMPRSS6, UGT2A3, SLC2A2, KHSRP, SERPINA4, F13B,
USP7, ITIH1, UGT1A9, KLKB1, DIO1, CFI, SMLR1, ADH4, UGT2B15, UGT2B4, C4A, ACIN1, ZNF768, APOH, F7, CPB2, ALDOB, APOA5, C8A, TM4SF5, AGXT, PROC, ABCB4, CYP8B1, GLUD1,
TDO2, HP, SEMA4G, UGT1A4, F2, AADAC, SERPINF2, C3, BAAT, MTTP, F9, CYP4F12, SLC38A3, CYP2E1, SERPINA5, HPD, PIPOX, SERPINA1, RP11-407N17.3, CYP2C9, ITIH4, HAO1, NR1H4, AKR1C4, ALB,
UGT2B10, HGD, HYAL1, MBL2, NT5DC2, APOM, FGG, CYP2C18, GPC3, PKLR, SLC10A1, ASGR1, RTP3, ITIH2, TF, FGL1, MST1, FGA, FMO5, APOC1, IGFBP1, FETUB, PCK2, POR, CFB,
NAT2, HRG, FMO3, C2, SLC39A14, SLC22A1, ORM1, MST1P2, FOXC1, CYP4F2, CYP2C8, MDC1, HNF4A, SLCO1B1, SERPINA11, PLA2G12B, ACSM5, C4BPA, HOXD13, ABCG8, SERPINC1, APOB, CYP3A4, NUP153, PON1,
SLC28A1, GBP7, KHK, PLG, PRAP1, SHMT1, CNOT1, CERS2, CYP4A11, SERPIND1, ABCG5, A1CF, GBA3, FTCD, RP11-400G3.5, ASGR2, CFHR5, ADH1A, UGT2B7, CFHR2, ALDH4A1, C5, VTN, AGT, SEC16B
